Organism: Mus musculus
Source: Mouse Genome Informatics, Mammalian Phenotype annotations of single-gene genotypes

Genes whose perturbation gives this phenotype (19):
- Zfp217 (zinc finger protein 217): Zfp217<em1Sjia>/Zfp217<+> PMID:34065474
- Slurp2 (secreted Ly6/Plaur domain containing 2): Slurp2<tm1Lex>/Slurp2<tm1Lex> PMID:26967477; Slurp2<tm1.1Sgy>/Slurp2<tm1.1Sgy> PMID:26967477
- Foxp2 (forkhead box P2): Foxp2<tm2.2Woen>/Foxp2<+> PMID:19490899
- Adipoq (adiponectin, C1Q and collagen domain containing): Adipoq<tm1Ish>/Adipoq<tm1Ish> PMID:23684624
- Gpat3 (glycerol-3-phosphate acyltransferase 3): Gpat3<tm1Reg>/Gpat3<tm1Reg> PMID:24714397
- Eif3m (eukaryotic translation initiation factor 3, subunit M): Eif3m<tm1.1Nju>/Eif3m<+> PMID:24003236
- Chaserr (CHD2 adjacent suppressive regulatory RNA): Chaserr<em1Wei>/Chaserr<+> PMID:31704914; Chaserr<em2Wei>/Chaserr<+> PMID:31704914
- Pparg (peroxisome proliferator activated receptor gamma): Pparg<tm1.1Auw>/Pparg<tm1.1Auw> PMID:19117549
- Atf4 (activating transcription factor 4): Atf4<tm1Tow>/Atf4<tm1Tow> PMID:19726872
- Plin1 (perilipin 1): Plin1<tm1Chan>/Plin1<tm1Chan> PMID:11101849; Plin1<tm1Cdl>/Plin1<tm1Cdl> PMID:11371650
- Npy (neuropeptide Y): Npy<tm2Rpa>/Npy<tm2Rpa> PMID:16339312
- Agr2 (anterior gradient 2): Agr2<tm1.1Lex>/Agr2<tm1.1Lex> PMID:23209296
- Sprtn (SprT-like N-terminal domain): Sprtn<tm1Yjm>/Sprtn<tm1Yjm> PMID:25501849
- Rbl1 (RB transcriptional corepressor like 1): Rbl1<tm1Mru>/Rbl1<tm1Mru> PMID:16271529
- Jund (jun D proto-oncogene, AP-1 transcription factor subunit): Jund<tm1Mya>/Jund<tm1Mya> PMID:24411941
- Prcp (prolylcarboxypeptidase (angiotensinase C)): Prcp<Gt(KST302)Byg>/Prcp<Gt(KST302)Byg> PMID:19620781
- Pde10a (phosphodiesterase 10A): Pde10a<tm1Smsh>/Pde10a<tm1Smsh> PMID:24101672
- Ptgs2 (prostaglandin-endoperoxide synthase 2): Ptgs2<tm1Unc>/Ptgs2<+> PMID:11444591
- G0s2 (G0/G1 switch gene 2): G0s2<tm1Jgte>/G0s2<tm1Jgte> PMID:25381555

Phenotype: decreased total fat pad weight
less than average weight of the fat pads
Identifier: MP:0008907
Synonyms: decreased total fat body weight
Parent terms: is a abnormal total fat pad weight
